neurodevelopmental disorder with short stature, prominent forehead, and feeding difficulties
Mus musculus, Alliance of Genome Resources disease annotations

An diphthamide deficiency syndrome characterized by distinct craniofacial features, multisystem dysfunction, profound neurodevelopmental delays, and neonatal death that has material basis in homozygous or compound heterozygous mutation in the DPH5 gene on chromosome 1p21.2.

Identifier: DOID:0070479
Synonyms: DPH5-RELATED DIPHTHAMIDE-DEFICIENCY SYNDROME; NEDSFF
Parent terms: is a diphthamide deficiency syndrome; is a Neurodevelopmental Disorders
Evidence codes: IEA electronic annotation

Associated genes (1):
- Dph5 (diphthamide biosynthesis 5): implicated via orthology, IEA based on DPH5 (Hsa)
